Organism: Rattus norvegicus
Source: Gene Ontology annotations
Aspect: biological process
Evidence codes: ISO sequence orthology; ISS sequence or structural similarity

Genes annotated directly (3):
- Zbtb7b (zinc finger and BTB domain containing 7B): acts upstream of or within, ISO
- Gata3 (GATA binding protein 3): acts upstream of or within, ISO
- Sh3rf1 (SH3 domain containing ring finger 1): involved in, ISS; ISO

Further genes annotated to more specific terms (57):
Anxa1, Ap3b1, Ascl2, Bcl6, Brd2, Brd4, Cbfb, Ccl19, Cd69, Cd83, Ep300, Foxp3, Gimap5, Gpr65, Hlx, Hmgb1, Il18, Il2, Il23a, Il27, Il2rg, Il4, Il4r, Il6, Jak3,
Kcnk18, Klhl25, Lgals1, Loxl3, Malt1, Mir301a, Mir326, Nckap1l, Nfkbid, Nfkbiz, Nlrp3, Opa1, Pf4, Prkcz, Rara, Rc3h1, Rc3h2, Ripk2, RT1-Da, RT1-Db1, Runx1, Runx3, Sash3, Shb, Smad7,
Socs1, Socs5, Stat5a, Tbx21, Tnfsf18, Tnfsf4, Zc3h12a

GO term: regulation of CD4-positive, alpha-beta T cell differentiation
Any process that modulates the frequency, rate, or extent of CD4-positive, alpha-beta T cell differentiation.
Identifier: GO:0043370
Synonyms: regulation of CD4-positive T lymphocyte differentiation; regulation of CD4-positive T-cell differentiation; regulation of CD4-positive T-lymphocyte differentiation; regulation of CD4-positive, alpha beta T cell differentiation; regulation of CD4-positive, alpha beta T lymphocyte differentiation; regulation of CD4-positive, alpha beta T-cell differentiation
Parent terms: is a regulation of alpha-beta T cell differentiation; is a regulation of CD4-positive, alpha-beta T cell activation
Regulates: regulates CD4-positive, alpha-beta T cell differentiation
Child terms with annotated genes: regulation of CD4-positive, CD25-positive, alpha-beta regulatory T cell differentiation (7); negative regulation of CD4-positive, alpha-beta T cell differentiation (27); positive regulation of CD4-positive, alpha-beta T cell differentiation (35); regulation of T-helper cell differentiation (45)
